ZNF43 (zinc finger protein 43)
Homo sapiens, ChEA3 tissue library, hematopoietic

Content: genes co-expressed with the factor in samples of this tissue

Co-expressed genes (300):
SLC25A53, SYTL2, RP11-327P2.7, CP, RP11-12A20.7, DRC12, IGHVII-30-43, ZNF519, INTU, SLC35E3, INSL6, CHST12, GFOD2, FGF13, BARX2, CDC20B, TRABD2A, PDZRN3, FAM9A, VGLL3, ZNF471, LIMK1, SUMF1, FAM228B, TNFRSF19,
KCNG4, NOS1, ZNF554, ELOC, RP11-310N16.1, SUPT4H1P2, PCDHA4, PKD1L2, MYORG, C2orf81, AICDA, C1DP3, AC156455.2, RP11-63N3.2, ZNF429, RP11-177B4.1, SLC22A25, RP11-402K9.1, KLF8, CCDC125, RP11-536C10.3, CNTNAP3B, PDCL2, DMKN, MIPOL1,
IRX1P1, RP11-545A16.3, APOOP2, NUBPL, HINFP, LTO1, ZNF383, EVI5, TRIM73, SAMD4A, TMEM266, KCNH6, RP1-27O5.3, FAM221A, RP4-640E24.1, POTEC, GCNT3, FRK, UNC80, SPANXN5, RHBG, CTC-535M15.1, TIGD1, KIFC3, CNDP1,
CCDC90B, ADAMTSL3, KIAA1328, SLC46A1, TPH2, RAB11FIP4, SSTR2, TOGARAM2, NALCN, FBXO15, ZFAT, UBE2D4, CFAP221, PEX26, FOXK1, IFNL2, CCDC30, MTA3, RPAP2, ERLEC1, RP11-333E13.4, GPR157, CIROZ, C18orf32, GTF2IP7,
PLEKHA5, SCD5, GEMIN6, SAG, TRIM4, TMEM120B, NR1I3, RP11-38O23.4, BCAS3, ZNF385B, MEIOC, SLC14A2, RP11-217O12.1, TRIM60, CA5A, KCNA4, C15orf40, ABCA9, AMN1, PDE7B, RP11-325O24.2, AC008072.1, PLPP2, MRPS5, TPD52L1,
LIMS3, RP11-286N22.8, HCAR1, RPL23AP94, PTPN14, NME7, UGT1A4, PKNOX1, IL1RAP, LINC02898, CPLANE1, PDCD6IPP2, NEGR1, OR4A45P, CCNB3P1, DISP2, RP11-606M12.1, PATE4, EFCAB3, IRAK2, TLCD2, WDPCP, TEX9, ADGRA1, COMMD4,
NKAP, CSTPP1, SERPINA10, RP11-374M1.9, TSPAN19, GINS3, SHCBP1L, GADL1, RP11-153I24.5, CSPG4P12, PIF1, RPS6KL1, RP11-551L14.4, CYSTM1, ARMC9, DAPK2, SSU72L6, SLCO1A2, OR8B2, CHAF1B, CYP3A5, FBLIM1, ARL10, GALNTL5, ZFR2,
RP11-1348G14.1, PCDHA10, SYNPR, NOPCHAP1, GAPDHP56, WNK3, CYP1A2, ADGRG2, ZNF786, AC025335.1, ILF2P1, SH2D3A, NXN, RP11-539D10.2, AC000367.1, TMEFF1, AC013470.6, KCNB1, EFR3B, SLC28A1, TMPRSS2, RP11-570L14.1, OR4A12P, VN1R11P, ZNF385D,
RP11-44D5.1, AL023806.1, ZNF37BP, SULT1C4, AC009967.3, PSG3, IYD, DNAH6, HYAL4, DCDC1, RDH16, SLC30A3, CTB-47B8.5, SLC6A16, TEX13C, RP11-648O15.1, RBMY2HP, RP3-344J20.1, RPS27P12, CALN1, CTD-3051L14.14, COPS7B, AP000351.13, OR8X1P, SLC26A11,
RP11-10F11.3, ZNF431, RP11-44K6.5, TSPY12P, ZNF70, RP11-630H24.4, PRSS41, CTD-2026G22.1, SERAC1, NLRP11, ST7, TNFRSF9, RP11-419L9.1, RP11-756P10.1, RP11-167P22.5, ZBTB8B, WASF5P, PPP2R2DP1, CNN1, RP11-66C24.1, CTC-459F4.7, RP13-75G22.1, LRTOMT, STOML1, TRIM51G,
TMEM192, C8B, ZSWIM1, RIMS2, ZNF556, SLC25A18P1, BPIFA1, OR2K2, TRIM77BP, ECEL1P3, PRAMEF20, EXTL3, DEPDC1B, MAST1, NEK2P2, TLE2, RP11-635O16.1, CDHR4, CHCHD2P1, NTRK2, RP11-157K17.5, CLN5, EYA4, CTB-25J19.1, PGBD2,
TSPAN10, CCDC122, RP11-598G2.1, ADAMTS4, DUX4L51, RIPPLY3, ZDHHC24, TMEM212, ZNF69, ANKRD20A10P, PDP2, CYP46A1, CTD-3105H18.14, AC007040.11, LARGE1, RARRES2P7, COL20A1, OR5B19P, PCDHB9, SHOX, SLC19A3, TMEM232, IZUMO2, RP11-111M22.2, RP11-685B14.3
